Idiopathic Generalized Epilepsy 12
Homo sapiens, Rat Genome Database disease ontology annotations

An idiopathic generalized epilepsy that has material basis in heterozygous mutation in the SLC2A1 on chromosome 1p34.2.

Identifier: DOID:9009304
Synonyms: EIG12
Parent terms: is a Idiopathic Generalized Epilepsy
Evidence codes: IAGP association of genotype and phenotype

Genes annotated directly (1):
- SLC2A1 (solute carrier family 2 member 1): IAGP from ClinVar; IAGP from OMIM; IAGP from ClinVar PMID:10980529; 12 more
